# TAF15 (TATA-box binding protein associated factor 15)

Organism: Homo sapiens
Source: RegNetwork

Targets (12):
SAFB POLR2C TAF7 SF1 TAF12 POLR2E TAF5 ZNF384 POLR2G YWHAG TAF13 TAF1
